Organism: Homo sapiens
Source: ChEA3 tissue library, brain
Content: genes co-expressed with the factor in samples of this tissue

Co-expressed genes (300):
GOLGA8B CNTNAP5 UNC79 SZT2 ZNF767P ARID1B CFLAR SLC4A8 SOD2 NPIPA1 RP11-15J10.9 LENG8 AP000925.2 CACNA1B AP1G2 STRCP1 RP11-460E7.9 RP3-382I10.3 TRO AP3B2 PKD1P6 GOLGA8A FAM153B ZDHHC11B DSCAML1
TSPOAP1 RP11-536C10.3 MROH1 CACNA1C RPS6KL1 AC138969.4 RPAP2 NPIPB5 MIPOL1 SHISA9 ZNF471 XAF1 CCDC125 RSRP1 CCDC136 ACOT11 CYP46A1 ASTN2 ZSCAN30 FBXO15 KALRN MAST1 GARNL3 SGCD ADAM32
CHD5 NFASC UNC80 CAPRIN2 RBM22P4 KYNU SOFU1 KCNT1 JAKMIP3 PNPLA7 HTN1 GRIK2 RP11-1212A22.4 IGSF9B GRIPAP1 FSIP2 ARHGEF7 PPIP5K1 KCNB1 SPTBN4 FAM241A TIGD1 TUBGCP6 RP11-1212A22.1 FAM153A
CFAP69 ERVW-1 CACNG8 WDPCP CCDC57 MICAL3 KLRD1 CCPG1 TRANK1 ADAM28 ATXN3 UBAP1L FAM228B NOPCHAP1 CES4A TTC3 PNISR MAGI2 GSTO2 PLEKHG5 MYLK3 DENND3 SUGP2 SGSM2 SGSM1
B4GALNT2 ZC3H11D SMG1 ESYT3 FRK MTUS2 DLGAP2 ODF2L RALGPS1 MCF2L2 DDX17 TRIM9 ERC2 BCAS3 MACF1 AL023806.1 RP11-216M21.1 KRT18P35 INTU CCDC144A ANKRD24 DNAH1 CALCOCO1 KCNV1 HERC2P2
CARMIL3 KSR2 SHANK2 GADL1 AC002542.2 SPTLC3 OGT CATSPER2 UNC13A PPFIA2 KIAA1328 HECW1 SULT1B1 SPEG TCAF2 TMEM212 R3HDM2 FCRL5 BICDL1 SLC2A11 RIMBP2 ATP10B WASH5P KRTAP5-1 TSPYL2
ANKRD36B CELF5 ABCC8 CSPG4P12 HECTD4 TPH2 MCF2L CDH18 CLN5 PCLO ANKRD36 CACNA1A PKD1P1 PDE4DIP CCDC180 SFT2D2 ALS2CL RP11-749H20.3 MAPKBP1 CSMD2 NFAT5 ZSWIM8 YJEFN3 RP11-206L10.2 RP11-958N24.1
CLASP2 ABCA5 ST8SIA5 DOCK3 OGA ABCA9 WNK2 LMTK3 RP11-455G16.1 SPTAN1 NTRK3 SYN3 ARHGAP21 SSPOP CCDC144BP TTC7B SHISA7 SPATA6L SH3BP5 DPY19L2P1 HLA-DQA1 AHI1 EVL IGFL4 CACNA1I
KPNA5 PKD1 POGZ REL DGKA TRAPPC3L ABCC5 CIT CC2D1A NPIPA7 KCNE4 MAB21L3 ATP9B SRCIN1 CUL9 RP11-124L9.2 SRRM3 C4BPB ZNF385B TBC1D8B MAP3K12 TBC1D8 BMS1P1 SH3PXD2A TPTEP1
CAPS2 MYORG CORO6 NRBP2 GOLGA6L5P CROCC ANKZF1 SCN3B FAM153CP GRIN1 PITPNM2 SETP10 UBR4 EZH1 RABGAP1L GPRASP1 MAN2C1 HYDIN2 SYNGAP1 OPHN1 ADAMTSL3 GRIA4 NEDD4 CYP2E1 C4orf50
DMD OBSCN MADD DPPA5P1 AC024560.3 PILRB TRIM54 TARBP1 CH17-472G23.4 TTN CSMD1 BDH1 RP11-667M19.9 AC068279.3 WSB1 RYR3 CTD-3018O17.5 PLEKHA5 SLC24A4 ABCA6 NSD3 TMEM45A ENO2 PHC1 KCNC4
AKR1B15 AC026369.1 NPAS2 GRM7 BLOC1S6 INTS3 ZNF382 LUC7L3 ARHGAP26 PCNT SYT7 ADAMTS10 PLCH2 DNAAF9 MATCAP1 ATP8A2 SLC22A8 KIF3C MAPT PTPN5 AAK1 KSR1 CHD6 KMT2D SYNE1

Transcription factor: L3MBTL1 (L3MBTL histone methyl-lysine binding protein 1)
